HP_APLASIA_OF_DISTAL_FINGER_PHALANX
Homo sapiens, MSigDB 2026.2.Hs, Human Phenotype Ontology

Aplasia of distal finger phalanx

Exact source: HP:0009881

Members (12):
- CHUK (component of inhibitor of nuclear factor kappa B kinase complex)
- DOCK6 (dedicator of cytokinesis 6)
- FIG4 (FIG4 phosphoinositide 5-phosphatase)
- HOXA13 (homeobox A13)
- KCNN3 (potassium calcium-activated channel subfamily N member 3)
- LBR (lamin B receptor)
- MAU2 (MAU2 sister chromatid cohesion factor)
- NOG (noggin)
- NSDHL (NAD(P) dependent 3-beta-hydroxysteroid dehydrogenase NSDHL)
- SLC25A24 (solute carrier family 25 member 24)
- TGFBR2 (transforming growth factor beta receptor 2)
- VAC14 (VAC14 component of PIKFYVE complex)
